Organism: Danio rerio
Source: Alliance of Genome Resources curated wild-type expression
Aspect: zebrafish anatomy

Genes expressed here (2):
- isl1a (ISL LIM homeobox 1a): (Pharyngula:Prim-25, RNA in situ) PMID:19244509; (Hatching:Long-pec, RNA in situ) PMID:19244509
- socs4 (suppressor of cytokine signaling 4): (Pharyngula:Prim-5, RNA in situ) PMID:35204004

Structure: cranial nerve VI
Cranial nerve which exits the medulla oblongata and controls the lateral movement of the eye. The caudal and rostral roots fuse together and course rostrally once they are outside the brainstem. The abducens nerve innervates the lateral rectus extraocular muscle.
Identifier: ZFA:0000310
Synonyms: abducens nerve; CN-VI; nervus abducens
Parent terms: is a cranial nerve
